# TOPOTECAN HYDROCHLORIDE

Organism: Homo sapiens
Source: DGIdb

Targets (25):
- ABCB1 (ATP binding cassette subfamily B member 1): PharmGKB
- ABCG2 (ATP binding cassette subfamily G member 2 (JR blood group)): PharmGKB
- AKT1 (AKT serine/threonine kinase 1): DTC
- ALK (ALK receptor tyrosine kinase): JAX-CKB
- AR (androgen receptor): DTC
- BDNF (brain derived neurotrophic factor): NCI
- DDO (D-aspartate oxidase): PharmGKB
- HBB (hemoglobin subunit beta): DTC
- HIF1A (hypoxia inducible factor 1 subunit alpha): DTC
- IDH1 (isocitrate dehydrogenase (NADP(+)) 1): DTC
- KMT2A (lysine methyltransferase 2A): DTC
- MDM2 (MDM2 proto-oncogene): JAX-CKB
- MUC16 (mucin 16, cell surface associated): NCI
- NFE2L2 (NFE2 like bZIP transcription factor 2): DTC
- PAX8 (paired box 8): DTC
- PIK3CA (phosphatidylinositol-4,5-bisphosphate 3-kinase catalytic subunit alpha): JAX-CKB
- PLK1 (polo like kinase 1): DTC
- PTEN (phosphatase and tensin homolog): JAX-CKB
- RB1 (RB transcriptional corepressor 1): JAX-CKB
- TOP1 (DNA topoisomerase I): inhibitor; ClearityFoundationBiomarkers, ClearityFoundationClinicalTrial, DTC, TEND, TTD, TdgClinicalTrial
- TOP1MT (DNA topoisomerase I mitochondrial): inhibitor; ChEMBL, TEND
- TP53 (tumor protein p53): JAX-CKB
- TSG101 (tumor susceptibility 101): DTC
- TYMS (thymidylate synthetase): NCI
- USP1 (ubiquitin specific peptidase 1): DTC
